Organism: Mus musculus
Source: miEAA, GO Annotations indirect mature

microRNAs (51):
mmu-miR-425-5p, mmu-miR-377-3p, mmu-miR-124-3p, mmu-miR-466k, mmu-miR-3473c, mmu-miR-760-5p, mmu-miR-3104-3p, mmu-miR-130a-3p, mmu-miR-155-5p, mmu-miR-1224-5p, mmu-miR-684, mmu-miR-665-3p, mmu-miR-7650-3p, mmu-miR-467g, mmu-miR-466a-3p, mmu-miR-133a-3p, mmu-miR-759, mmu-miR-34b-3p, mmu-miR-692, mmu-let-7b-5p, mmu-miR-34b-5p, mmu-miR-764-5p, mmu-miR-3089-5p, mmu-miR-1191b-3p, mmu-miR-1199-5p,
mmu-miR-5135, mmu-miR-1955-3p, mmu-miR-297b-3p, mmu-miR-9-5p, mmu-miR-324-3p, mmu-miR-301b-3p, mmu-miR-1195, mmu-miR-466i-5p, mmu-miR-301a-3p, mmu-miR-130b-3p, mmu-miR-139-5p, mmu-miR-1942, mmu-miR-223-3p, mmu-miR-3079-5p, mmu-miR-7b-5p, mmu-miR-374c-5p, mmu-miR-343, mmu-miR-466l-5p, mmu-miR-466f-5p, mmu-miR-15a-5p, mmu-miR-342-3p, mmu-miR-24-3p, mmu-miR-3082-5p, mmu-miR-466d-3p, mmu-miR-466e-3p,
mmu-miR-466d-5p

microRNA set: regulation of actin cytoskeleton reorganization (GO:2000249)
